Organism: Rattus norvegicus
Source: Alliance of Genome Resources disease annotations
Evidence codes: IEA electronic annotation

Associated genes (6):
- Cyba (cytochrome b-245 alpha chain): implicated via orthology, IEA based on CYBA (Hsa), cyba (Dre)
- Cybb (cytochrome b-245 beta chain): implicated via orthology, IEA based on CYBB (Hsa)
- Ifng (interferon gamma): implicated via orthology, IEA based on IFNG (Hsa)
- Ncf1 (neutrophil cytosolic factor 1): implicated via orthology, IEA based on NCF1 (Hsa)
- Tlr5 (toll-like receptor 5): marker via orthology, IEA based on TLR5 (Hsa)
- Tlr9 (toll-like receptor 9): marker via orthology, IEA based on TLR9 (Hsa)

Further genes annotated to more specific terms (5):
- Cybc1 (cytochrome b-245 chaperone 1)
- Ncf2 (neutrophil cytosolic factor 2)
- Ncf4 (neutrophil cytosolic factor 4)
- Rag1 (recombination activating 1)
- Rag2 (recombination activating 2)

Disease: chronic granulomatous disease
A phagocyte bactericidal dysfunction characterized by an inability to resist repeated infectious diseases and a tendency to develop chronic inflammation. Life-threatening recurrent fungal and bacterial infections affecting the skin, lungs, liver, lymph nodes, and bones may occur along with swollen areas of inflamed tissues known as granulomas that can be widely distributed.
Identifier: DOID:3265
Synonyms: autosomal recessive chronic granulomatous disease; Bridges-Good syndrome; CGD; chronic granulomatous diseases; congenital dysphagocytosis; Quie syndrome
Parent terms: is a phagocyte bactericidal dysfunction
Child terms with annotated genes: autosomal recessive chronic granulomatous disease 2 (1); autosomal recessive chronic granulomatous disease 1 (1); autosomal recessive chronic granulomatous disease 4 (1); autosomal recessive chronic granulomatous disease 3 (1); X-linked chronic granulomatous disease (1); autosomal recessive chronic granulomatous disease 5 (1); combined cellular and humoral immune defects with granulomas (2)
